microRNA set: TMEM127
Species: Homo sapiens
Database: miEAA, NPInter mature

microRNAs (23):
- hsa-miR-106a-3p
- hsa-miR-106b-3p
- hsa-miR-148a-3p
- hsa-miR-148b-3p
- hsa-miR-152-3p
- hsa-miR-17-3p
- hsa-miR-20a-3p
- hsa-miR-20b-3p
- hsa-miR-29a-3p
- hsa-miR-29b-2-5p
- hsa-miR-29c-3p
- hsa-miR-431-3p
- hsa-miR-449b-3p
- hsa-miR-519a-3p
- hsa-miR-519b-3p
- hsa-miR-519c-3p
- hsa-miR-519d-3p
- hsa-miR-526b-3p
- hsa-miR-544b
- hsa-miR-622
- hsa-miR-642a-5p
- hsa-miR-769-3p
- hsa-miR-93-3p
